# increased cellular sensitivity to hydrogen peroxide induced cell death

Organism: Mus musculus
Source: Mouse Genome Informatics, Mammalian Phenotype annotations of single-gene genotypes

greater incidence of cell death following exposure to hydrogen peroxide

Genes whose perturbation gives this phenotype (25):
- Aifm1 (apoptosis-inducing factor, mitochondrion-associated 1): Aifm1<Hq>/Aifm1<Hq> PMID:12353028; Aifm1<Hq>/Y PMID:12353028
- Atmin (ATM interactor): Atmin<tm1.1Jhh>/Atmin<tm1.1Jhh> PMID:20975950
- Cc2d1a (coiled-coil and C2 domain containing 1A): Cc2d1a<tm1Bisu>/Cc2d1a<tm1Bisu> PMID:22375002
- Ccdc6 (coiled-coil domain containing 6): Ccdc6<tm1Afus>/Ccdc6<tm1Afus> PMID:25970781
- Coxfa4l3 (cytochrome c oxidase associated subunit FA4L3): AA467197<em1Nyam>/AA467197<em1Nyam> PMID:38296961
- Cp (ceruloplasmin): Cp<tm1Samd>/Cp<tm1Samd> PMID:12151537
- Crybb2 (crystallin, beta B2): Crybb2<tm1Itl>/Crybb2<tm1Itl> PMID:18719080
- Ddias (DNA damage-induced apoptosis suppressor): Ddias<tm1Enik>/Ddias<tm1Enik> PMID:17515607
- Gclm (glutamate-cysteine ligase, modifier subunit): Gclm<tm1Tdal>/Gclm<tm1Tdal> PMID:12384496
- Gpx1 (glutathione peroxidase 1): Gpx1<tm1Kola>/Gpx1<tm1Kola> PMID:14732290
- Gpx7 (glutathione peroxidase 7): Gpx7<tm1Whle>/Gpx7<tm1Whle> PMID:23123197
- Mapkap1 (mitogen-activated protein kinase associated protein 1): Mapkap1<tm1Bisu>/Mapkap1<tm1Bisu> PMID:16962653
- Mir144 (microRNA 144): Mir144/Mir451a<tm1.1Mjwe>/Mir144/Mir451a<tm1.1Mjwe> PMID:20679398
- Mir451a (microRNA 451a): Mir144/Mir451a<tm1.1Mjwe>/Mir144/Mir451a<tm1.1Mjwe> PMID:20679398
- Nfe2l2 (nuclear factor, erythroid derived 2, like 2): Nfe2l2<tm1Ywk>/Nfe2l2<tm1Ywk> PMID:15210949
- Prdx1 (peroxiredoxin 1): Prdx1<tm1Rave>/Prdx1<tm1Rave> PMID:12891360; Prdx1<tm1Rave>/Prdx1<+> PMID:12891360
- Prdx2 (peroxiredoxin 2): Prdx2<tm1Yu>/Prdx2<tm1Yu> PMID:12586629
- Rit1 (Ras-like without CAAX 1): Rit1<tm1Dand>/Rit1<tm1Dand> PMID:21737674
- Sesn2 (sestrin 2): Sesn2<Gt(W077E06)Wrst>/Sesn2<Gt(W077E06)Wrst> PMID:20106877
- Sirt7 (sirtuin 7): Sirt7<tm1Evbo>/Sirt7<tm1Evbo> PMID:18239138
- Slc1a1 (solute carrier family 1 (neuronal/epithelial high affinity glutamate transporter, system Xag), member 1): Slc1a1<tm1Wst>/Slc1a1<tm1Wst> PMID:17607354
- Slc1a3 (solute carrier family 1 (glial high affinity glutamate transporter), member 3): Slc1a3<tm1Kta>/Slc1a3<tm1Kta> PMID:17607354
- Stc2 (stanniocalcin 2): Stc2<tm1Gthi>/Stc2<tm1Gthi> PMID:21746875
- Tmem175 (transmembrane protein 175): Tmem175<em1Dren>/Tmem175<em1Dren> PMID:33505021
- Vasn (vasorin): Vasn<tm1Zgl>/Vasn<tm1Zgl> PMID:21658601

Identifier: MP:0008406
Synonyms: decreased cellular resistance to H2O2; decreased cellular resistance to hydrogen peroxide; increased cellular sensitivity to H2O2; increased cellular susceptibility to H2O2; increased cellular susceptibility to hydrogen peroxide
Parent terms: is a increased cellular sensitivity to oxidative stress
